Organism: Mus musculus
Source: Mouse Genome Informatics, Mammalian Phenotype annotations of single-gene genotypes

Genes whose perturbation gives this phenotype (162):
- Ache: Ache<tm1Loc>/Ache<tm1Loc> PMID:10869390
- Ankfn1: Ankfn1<nmf9>/Ankfn1<nmf9> PMID:26131556
- Ap1g1: Ap1g1<fgt>/Ap1g1<fgt> PMID:27090238
- Apo (anterior polar opacity): Apo/Apo<+> PMID:3209064
- Arb2a: Arb2a<Tg(Tyr)TpNpin>/Arb2a<Tg(Tyr)TpNpin> PMID:29311329
- Ass1: Ass1<bar>/Ass1<bar> PMID:20724589
- Atg4b: Atg4b<Gt(A029E06)Wrst>/Atg4b<Gt(A029E06)Wrst> PMID:20577052
- Atp2b2 (ATPase, Ca++ transporting, plasma membrane 2): Atp2b2<Obv>/Atp2b2<Obv> PMID:18974863; Atp2b2<dfw-i5>/Atp2b2<dfw-i5> PMID:23792079
- Atp6v0a4: Atp6v0a4<tm1.1Fekf>/Atp6v0a4<tm1.1Fekf> PMID:22872862
- Axin1: Axin1<Fu>/Axin1<+> PMID:21003499; Axin1<Fu>/Axin1<Fu> PMID:21003499
- Bbn: Bbn/?
- Bdnf: Bdnf<tm1Jae>/Bdnf<tm1Jae> PMID:8139657
- Bmp4: Bmp4<tm3Blh>/Bmp4<tm3Blh> PMID:11857779; Bmp4<tm1Blh>/Bmp4<+> PMID:20233579; Bmp4<tm1Blh>/Bmp4<+> PMID:17275231
- Cables1: Cables1<Tg(CAG-rtTA,CAG-tTS)138Utr>/Cables1<+> PMID:20967545
- Cachd1: Cachd1<tow>/Cachd1<tow> PMID:34388681; Cachd1<em1Kjn>/Cachd1<em1Kjn> PMID:34388681
- Cacna1a: Cacna1a<tm3Maag>/Cacna1a<tm3Maag> PMID:19104150; Cacna1a<tm1Maag>/Cacna1a<tm1Maag> PMID:19104150
- Cacnb4: Cacnb4<lh>/Cacnb4<lh> PMID:12223573
- Cacng2: Cacng2<stg>/Cacng2<stg> PMID:15283975
- Camk2a: Camk2a<em1Rjco>/Camk2a<em1Rjco> PMID:28130356
- Cdh23 (cadherin related 23 (otocadherin)): Cdh23<v-8J>/Cdh23<v-8J>; Cdh23<v-9J>/Cdh23<v-9J>; Cdh23<v-10J>/Cdh23<v-10J>; 9 more
- Celsr1: Celsr1<ctb-2J>/Celsr1<ctb-2J>; Celsr1<ctb>/Celsr1<ctb>
- Cfh: Cfh<tm1.1Song>/Cfh<tm1.1Song> PMID:28057640
- Chd7: Chd7<Todo>/Chd7<+> PMID:10932191; Chd7<Mt>/Chd7<+> PMID:11919684; Chd7<Lda>/Chd7<+> PMID:11919684; 16 more
- cir: cir/cir PMID:11924819; cir/cir PMID:17219777
- ckr (chakragati): ckr/ckr PMID:14709346
- Clic5: Clic5<nmf318>/Clic5<nmf318>; Clic5<jbg-2J>/Clic5<jbg-2J>
- Cm: Cm/+
- Cntn1: Cntn1<usl>/Cntn1<usl>
- compas: compas/compas
- cosa: cosa/cosa PMID:11769544
- Crsl: Crsl/Crsl<+> PMID:15916118
- Dnajb9: Dnajb9<Gt(KST256)Byg>/Dnajb9<Gt(KST256)Byg> PMID:24336520
- dv: dv/dv
- Efnb2: Efnb2<tm1.1Henk>/Efnb2<+> PMID:17158005; Efnb2<tm1Henk>/Efnb2<+> PMID:17158005
- Elmod1: Elmod1<rda-2J>/Elmod1<rda-2J> PMID:22558334
- Epg5: Epg5<M1Btlr>/Epg5<M1Btlr>
- Ephb2: Ephb2<tm1Paw>/Ephb2<tm1Paw> PMID:10839360
- Ept: Ept/Ept<+>; Ept/Ept
- Ercc6: Ercc6<tm1Gvh>/Ercc6<tm1Gvh> PMID:9150142
- Espn: Espn<je>/Espn<je> PMID:5955164
- Esrp1 (epithelial splicing regulatory protein 1): Esrp1<m1Btlr>/Esrp1<m1Btlr>
- exma: exma/exma<+> PMID:11956759
- Eya1: Eya1<bor>/Eya1<bor> PMID:10072433; Eya1<bor>/Eya1<bor> PMID:14517553
- Fers: Fers/Fers<+> PMID:10932191
- Fgf3: Fgf3<tm1Mrc>/Fgf3<tm1Mrc> PMID:8223243; Fgf3<tm1.1Sms>/Fgf3<tm1.1Sms> PMID:17855431
- Fnos2: Fnos2/Fnos2<+>
- Foxa2: Foxa2<tm1Jrt>/Foxa2<+> PMID:8069909
- Foxi1: Foxi1<tm1Sven>/Foxi1<tm1Sven> PMID:9843211
- Gabrb3: Gabrb3<tm1Geh>/Gabrb3<tm1Geh> PMID:17983671; Gabrb3<tm1Geh>/Gabrb3<tm1Geh> PMID:12117532
- Gena214: Gena214/Gena214<+>
- Gena342: Gena342/Gena342<+>
- Gena401: Gena401/Gena401
- Gfi1: Gfi1<tm1Sho>/Gfi1<tm1Sho> PMID:12441305
- Gpr88: Gpr88<tm1.2Ics>/Gpr88<tm1.2Ics> PMID:26188600
- Grxcr1: Grxcr1<pi-tde>/Grxcr1<pi-tde> PMID:12405956
- Gt(ROSA)26Sor: Gt(ROSA)26Sor<tm2.1(CAG-PSTPIP1*)Dtg>/Gt(ROSA)26Sor<+> PMID:23293022
- Gy: Gy/Y PMID:3460077; Gy/Gy<+> PMID:3460077
- hb: hb/hb
- Hmx2: Hmx2<tm1Tlu>/Hmx2<tm1Tlu> PMID:11748138
- Hmx3: Hmx3<tm1Ebo>/Hmx3<tm1Ebo> PMID:9389661; Hmx3<tm1Tlu>/Hmx3<tm1Tlu> PMID:9435283; Hmx3<tm2Tlu>/Hmx3<tm2Tlu> PMID:9435283
- Hw: Hw/Hw<+>
- Igf2bp1: Igf2bp1<Gt(OST33739)Lex>/Igf2bp1<Gt(OST33739)Lex> PMID:15121863
- Jag1: Jag1<Ozz>/Jag1<+>
- Kcne1: Kcne1<tm1Sfh>/Kcne1<tm1Sfh> PMID:15243133; Kcne1<pkr>/Kcne1<pkr> PMID:11003695
- Kcnq1: Kcnq1<vtg-2J>/Kcnq1<vtg-2J>; Kcnq1<vtg-3J>/Kcnq1<vtg-3J>; Kcnq1<tm1Apf>/Kcnq1<tm1Apf> PMID:11120752; 1 more
- Lhfpl5: Lhfpl5<hscy>/Lhfpl5<hscy> PMID:15905332; Lhfpl5<hscy-2J>/Lhfpl5<hscy-2J>
- Lmx1a: Lmx1a<dr-J>/Lmx1a<dr-J> PMID:10842066; Lmx1a<dr-2J>/Lmx1a<dr-2J>; Lmx1a<dr>/Lmx1a<dr> PMID:14914015; 1 more
- Lrig3: Lrig3<Gt(LST016)Byg>/Lrig3<Gt(LST016)Byg> PMID:19004851
- M4.8.4Djba: M4.8.4Djba/M4.8.4Djba<+> PMID:14499351
- Mafb: Mafb<kr>/Mafb<kr>
- Map6 (microtubule-associated protein 6): Map6<tm1Job>/Map6<tm1Job> PMID:12231625
- Mcoln3: Mcoln3<Va>/Mcoln3<+>; Mcoln3<Va>/Mcoln3<Va>; Mcoln3<Va>/Mcoln3<Va-J> PMID:4557539
- Mctp1 (multiple C2 domains, transmembrane 1): Mctp1<dwnd>/Mctp1<dwnd> PMID:30217595
- Mhdabap009: Mhdabap009/Mhdabap009 PMID:22527485
- Mhdawbe5: Mhdawbe5/Mhdawbe5<+>
- Mir145a: Mir145a<tm1Eno>/Mir145a<tm1Eno> PMID:19720868
- Mir96: Mir96<Dmdo>/Mir96<Dmdo> PMID:19363478
- Mirc32: Mirc32<tm1.2Eno>/Mirc32<tm1.2Eno> PMID:19720868
- Mirc35hg: Mirc35hg<Gt(D016D06)Wrst>/Mirc35hg<Gt(D016D06)Wrst> PMID:23341629
- mix: mix/mix<+> PMID:11718241
- Myo15a: Myo15a<sh2-2J>/Myo15a<sh2-2J>; Myo15a<sh2>/Myo15a<sh2>; Myo15a<sh2-3J>/Myo15a<sh2-3J>; 2 more
- Myo5a: Myo5a<d-l34J>/Myo5a<d-l34J>
- Myo6: Myo6<Mhdatlc>/Myo6<+> PMID:10900098; Myo6<sv>/Myo6<sv> PMID:15978262; Myo6<sv-2J>/Myo6<sv-2J>; 7 more
- Myo7a: Myo7a<sh1>/Myo7a<sh1> PMID:15389316; Myo7a<sh1-7J>/Myo7a<sh1-7J>; Myo7a<sh1-11J>/Myo7a<sh1-11J>; 7 more
- Napa (N-ethylmaleimide sensitive fusion protein attachment protein alpha): Napa<hyh>/Napa<hyh> PMID:2364541
- Ndufs4: Ndufs4<tm1.1Rpa>/Ndufs4<tm1.1Rpa> PMID:20534480; Ndufs4<fky>/Ndufs4<fky> PMID:22535952
- Neurod1: Neurod1<tm1Mjts>/Neurod1<tm1Mjts> PMID:10639171; Neurod1<tm1.1(Atoh7)Whk>/Neurod1<tm1.1(Atoh7)Whk> PMID:23293286
- Neurod2: Neurod2<tm1Tap>/Neurod2<+> PMID:11356028
- Nfe2l2: Nfe2l2<tm1Mym>/Nfe2l2<tm1Mym> PMID:17602956
- Nipbl: Nipbl<Gt(RRS564)Byg>/Nipbl<+> PMID:19763162
- nmf172: nmf172/nmf172
- Nox3: Nox3<het>/Nox3<het>; Nox3<het>/Nox3<het> PMID:9755211; Nox3<het-4J>/Nox3<het-4J>
- Noxo1: Noxo1<hslt>/Noxo1<hslt>
- nur24: nur24/nur24 PMID:12955145
- nur25: nur25/nur25 PMID:12955145
- nur26: nur26/nur26 PMID:12955145
- nur27: nur27/nur27 PMID:12955145
- nur29: nur29/nur29 PMID:12955145
- Nur35: Nur35/Nur35<+>
- Nur36: Nur36/Nur36<+>
- nur47: nur47/nur47
- nur51: nur51/nur51
- nur59: nur59/nur59
- nur65: nur65/nur65
- nur66: nur66/nur66
- nur74: nur74/nur74
- Otc: Otc<spf>/Y PMID:8750014
- Otog: Otog<tm1Prs>/Otog<tm1Prs> PMID:10655058; Otog<twt>/Otog<twt> PMID:11178734; Otog<twt-2J>/Otog<twt-2J>; 2 more
- Otx1: Otx1<jv>/Otx1<jv>
- Pcdh15: Pcdh15<av-5J>/Pcdh15<av-5J> PMID:15811708; Pcdh15<av-Jfb>/Pcdh15<av-Jfb>; Pcdh15<av-3J>/Pcdh15<av-3J> PMID:11124469; 9 more
- pgo: pgo/pgo PMID:17329413
- pgtr: pgtr/pgtr
- Phex: Phex<Hyp-Duk>/Y PMID:15029877; Phex<Hyp-Duk>/Phex<+> PMID:15029877; Phex<Mhdabap012>/Phex<Mhdabap012> PMID:22527485; 1 more
- pisa: pisa/pisa
- Pjvk: Pjvk<sti>/Pjvk<sti> PMID:17329413
- Pou3f4: Pou3f4<del-J>/Y; Pou3f4<del-J>/Pou3f4<del-J>; Pou3f4<sdl>/Pou3f4<sdl> PMID:23606368; 1 more
- Pou4f3: Pou4f3<tm1Rsd>/Pou4f3<tm1Rsd> PMID:10452377; Pou4f3<tm1Xia>/Pou4f3<tm1Xia> PMID:9256502; Pou4f3<ddl>/Pou4f3<ddl> PMID:15254021; 1 more
- Pv: Pv/Pv<+>
- pvt: pvt/pvt
- Rad23b: Rad23b<tm1Gvh>/Rad23b<tm1Gvh> PMID:11809813
- rba: rba/rba PMID:17329413
- rda: rda/rda PMID:22558334
- Rdh10: Rdh10<tm1.1Ics>/Rdh10<tm1.1Ics> PMID:21930923; Rdh10<tm2Ics>/Rdh10<tm2Ics> PMID:21930923
- Rgsc1655: Rgsc1655/Rgsc1655<+>
- Rky: Rky/?
- Rubie: Rubie<em1Bbr>/Rubie<em1Bbr> PMID:31784461
- Scn1a (sodium channel, voltage-gated, type I, alpha): Scn1a<tm1Wac>/Scn1a<+> PMID:22914087
- Sgsh: Sgsh<mps3a>/Sgsh<mps3a> PMID:10561464
- Shank3: Shank3<tm2.1Bux>/Shank3<tm2.1Bux> PMID:30302388
- Six1: Six1<Cwe>/Six1<Cwe> PMID:19389353
- Slc12a2 (solute carrier family 12, member 2): Slc12a2<sy-ns>/Slc12a2<sy-ns> PMID:9799839; Slc12a2<tm1Dlp>/Slc12a2<tm1Dlp> PMID:10369265; Slc12a2<tm1Ges>/Slc12a2<tm1Ges> PMID:10480906; 1 more
- Slc25a13: Slc25a13<hspn>/Slc25a13<hspn> PMID:29301908
- Slc26a4: Slc26a4<tm1Egr>/Slc26a4<tm1Egr> PMID:11152663; Slc26a4<tm1Egr>/Slc26a4<tm1Egr> PMID:17200157; Slc26a4<pdsm>/Slc26a4<pdsm>; 3 more
- Snai2: Snai2<tm2Grid>/Snai2<tm2Grid> PMID:12149208
- Sobp: Sobp<jc>/Sobp<jc> PMID:16235133; Sobp<jc-2J>/Sobp<jc-2J> PMID:16962269
- Sod2: Sod2<tm1Leb>/Sod2<tm1Leb> PMID:8790408
- Sox2: Sox2<ysb>/Sox2<ysb> PMID:12036291; Sox2<lcc>/Sox2<ysb> PMID:12036291; Sox2<lcc>/Sox2<lcc> PMID:12036291; 1 more
- Sox9: Sox9<tm1.2Ksec>/Sox9<+> PMID:36343245
- Srrm4: Srrm4<bv>/Srrm4<bv>; Srrm4<tm1b(EUCOMM)Wtsi>/Srrm4<tm1b(EUCOMM)Wtsi> PMID:25838543
- sy: sy/sy
- Tbob: Tbob/Tbob<+>
- Tbx1: Tbx1<nmf219>/Tbx1<nmf219>
- Tbx10 (T-box 10): Tbx10<Dc>/Tbx10<+>
- Tcf20: Tcf20<em1Jwji>/Tcf20<+> PMID:32510763
- Tcirg1: Tcirg1<oc>/Tcirg1<oc> PMID:10709991; Tcirg1<oc>/Tcirg1<oc>
- Tim: Tim<T(4;17)3Lws>/Tim<+> PMID:2320026
- tmgc44: tmgc44/tmgc44
- Tmie: Tmie<sr>/Tmie<sr> PMID:16235133; Tmie<sr-2J>/Tmie<sr-2J>; Tmie<sr-J>/Tmie<sr-J> PMID:12140191
- Trp63: Trp63<tm2Brd>/Trp63<+> PMID:16107615
- Tshr: Tshr<hyt>/Tshr<hyt> PMID:11530227
- tth: tth<2J>/tth<2J>
- Ush1c: Ush1c<dfcr-2J>/Ush1c<dfcr-2J> PMID:14519688; Ush1c<dfcr>/Ush1c<dfcr> PMID:14519688; Ush1c<tm1Bkts>/Ush1c<tm1Bkts> PMID:17174357; 4 more
- Ush1g: Ush1g<js-seal>/Ush1g<js-seal> PMID:1927362; Ush1g<js>/Ush1g<js> PMID:1442008; Ush1g<js-3J>/Ush1g<js-3J>
- Usp18: Usp18<tm1Dez>/Usp18<tm1Dez> PMID:12208842
- Varc: Varc/Varc<+>
- Wfs1: Wfs1<tm1.1Bedel>/Wfs1<tm1.1Bedel> PMID:37386014
- Whll: Whll/Whll<+>
- Whrn: Whrn<wi>/Whrn<wi> PMID:14098314; Whrn<wi>/Whrn<wi> PMID:27117407
- Wt: Wt/Wt<+> PMID:13834122
- Xic: cg/cg
- Zeb1 (zinc finger E-box binding homeobox 1): Zeb1<Tw>/Zeb1<+> PMID:13539273; Zeb1<Tw>/Zeb1<+> PMID:21980308; Zeb1<tm2Yhi>/Zeb1<Tw> PMID:21980308
- Zpld1: Zpld1<cwh>/Zpld1<cwh> PMID:31455802; Zpld1<sprl>/Zpld1<sprl> PMID:31455802; Zpld1<em1(IMPC)J>/Zpld1<sprl> PMID:31455802

Further genes annotated to more specific terms (19):
- nmf370
- Kcnma1 (potassium large conductance calcium-activated channel, subfamily M, alpha member 1)
- Dfb
- Btbd9 (BTB domain containing 9)
- baln
- Chn1 (chimerin 1)
- nv (Nijmegen waltzer)
- Drd2 (dopamine receptor D2)
- Gnao1 (guanine nucleotide binding protein, alpha O)
- Tomt (transmembrane O-methyltransferase)
- Whl (wheels)
- wrpl
- Fign (fidgetin)
- Cycs (cytochrome c, somatic)
- Atp6v1b1 (ATPase, H+ transporting, lysosomal V1 subunit B1)
- rg
- Nr4a3 (nuclear receptor subfamily 4, group A, member 3)
- Ftl1 (ferritin light polypeptide 1)
- pwhl

Phenotype: circling
repeated movement in a circle; often associated with inner ear defects
Identifier: MP:0001394
Parent terms: is a stereotypic behavior
Child terms with annotated genes: bidirectional circling (34); unidirectional circling (10)
